Set: ERP1
Species: Saccharomyces cerevisiae
Database: YeastEnrichr library PPI Hubs BioGRID 2018
Set type: interaction partners of the named gene

Genes (68):
- ALG5 (dolichyl-phosphate beta-glucosyltransferase)
- ARF1 (Arf family GTPase ARF1)
- ATG23 (Atg23p)
- ATG27 (Atg27p)
- ATG8 (ubiquitin-like protein ATG8)
- ATG9 (autophagy protein ATG9)
- AYR1 (acylglycerone-phosphate reductase)
- BET1 (Bet1p)
- BFR1 (Bfr1p)
- CBR1 (cytochrome-b5 reductase)
- CPT1 (diacylglycerol cholinephosphotransferase)
- DET1 (acid phosphatase DET1)
- EMC5 (Emc5p)
- EMP24 (Emp24p)
- EMP47 (Emp47p)
- EPT1 (bifunctional diacylglycerol cholinephosphotransferase/ethanolaminephosphotransferase)
- ERG11 (sterol 14-demethylase)
- ERG25 (methylsterol monooxygenase)
- ERG5 (C-22 sterol desaturase)
- ERP1 (Erp1p)
- ERP2 (Erp2p)
- ERP3 (Erp3p)
- ERP4 (Erp4p)
- ERP5 (Erp5p)
- ERP6 (Erp6p)
- ERV14 (cornichon family protein)
- ERV25 (Erv25p)
- ERV29 (protein ERV29)
- ERV41 (Erv41p)
- ERV46 (retrograde cargo receptor ERV46)
- GOT1 (Got1p)
- GTT1 (bifunctional glutathione transferase/peroxidase)
- HHF2 (histone H4)
- HSP104 (chaperone ATPase HSP104)
- MSC7 (meiotic recombination directing protein)
- NAB2 (mRNA-binding protein NAB2)
- ORM2 (sphingolipid homeostasis protein ORM2)
- PHB1 (prohibitin subunit PHB1)
- PIS1 (CDP-diacylglycerol--inositol 3-phosphatidyltransferase)
- PKR1 (Pkr1p)
- PMT1 (dolichyl-phosphate-mannose-protein mannosyltransferase PMT1)
- PMT2 (dolichyl-phosphate-mannose-protein mannosyltransferase PMT2)
- PSG1 (Psg1p)
- RER1 (protein retrieval receptor)
- RPB11 (DNA-directed RNA polymerase II core subunit RPB11)
- RPN1 (proteasome regulatory particle base subunit RPN1)
- SCS2 (phosphatidylinositol-binding protein SCS2)
- SCS7 (fatty acid alpha-hydroxylase)
- SEC13 (GTPase-activating protein SEC13)
- SEC23 (GTPase-activating protein SEC23)
- SEC24 (COPII subunit SEC24)
- SED5 (t-SNARE syntaxin)
- SEY1 (dynamin-like GTPase SEY1)
- SND3 (Snd3p)
- SPC1 (signal peptidase complex subunit SPC1)
- SRO9 (Sro9p)
- SSB2 (Hsp70 family ATPase SSB2)
- SSH1 (Ssh1p)
- SUR2 (sphingosine hydroxylase)
- SWP1 (dolichyl-diphosphooligosaccharide-protein glycotransferase)
- UBC
- UIP4 (Uip4p)
- VHS3 (phosphopantothenoylcysteine decarboxylase complex subunit VHS3)
- VPS30 (beclin 1)
- VPS34 (phosphatidylinositol 3-kinase VPS34)
- WBP1 (dolichyl-diphosphooligosaccharide-protein glycotransferase)
- YIF1 (protein transporter YIF1)
- YIP3 (Yip3p)
